Organism: Homo sapiens
Source: ChEA3 tissue library, skin
Content: genes co-expressed with the factor in samples of this tissue

Co-expressed genes (300):
TRA2A TFAP2C SPAG16 RAB1A CNTD1 PCMTD1 CCDC152 CLDN8 HNRNPH1 CH507-9B2.9 NACA4P PDCD4 ZNF273 PHYHIPL C1orf56 RP11-569G9.7 NPY1R CTD-2290C23.1 ZFAND6 TRIT1 MEAF6 RPL23 UBE2B MRFAP1L1 CTD-2287O16.1
MAT2B USP6 MTMR11 OTUD1 ZC2HC1A RAMAC NACA3P PPP6C CDC37L1 GIPC2 GABARAPL2 RAB14 ID4 TRAPPC6B NDUFA5 MYLK4 EIF4E BRD3OS CD9 NAP1L2 GATM TTC32 ANKRD46 YTHDF2 GLCCI1
BTC TMPRSS11GP NPTN ZBTB18 PEX11B RP11-35D5.4 RERGL ARGLU1 C11orf71 CA13 RIOX2 PPP4R3A NHLH2 PCMTD2 SRGAP2C PANK1 RP1-278E11.3 FAM204A RAB40B SUMO2 AC025335.1 NEIL2 RCOR3 MKRN1 LRRC1
TSPAN13 TNFRSF13C C5orf15 RAB6A SIAH1 GLTP STXBP3 CLDN16 XK LRRC75A KLRF2 CCL15-CCL14 OARD1 TUSC1 SRSF2 PREPL MBIP TMEM9B RALA SRRM1 H3-3B MAP4K5 PSMD5 SLC22A5 CD1A
ZNF677 SPCS1 LEPR ETFBKMT H3-3A ARHGEF35 OR7E28P SMIM14 COIL PCDHB4 ZRANB2 MAF HIPK1 PPP1R2 VBP1 TMBIM4 AC005251.3 MMD CLINT1 BCL11B TOB1 FAM153A RP4-635E18.9 REEP1 SUMO1
R3HDM2 ANKRD62P1 CDX4 FAM153B ATF1 MYB PRRC1 CD1E GCH1 SMNDC1 AXIN2 IER3IP1 AADACL2 MANSC1 SH3BP2 ZNF550 POLR2M CARNMT1 GAL3ST4 OTUD7A FBXO3 KMT2E LRIT2 YTHDC1 GJA1
TMEM128 VPS36 ACADL CLCN3 RNF149 KLRA1P HAL UBE2E2 FOXQ1 RAB3D AL928654.7 RABL2A EEF1AKMT2 PARD6B CLDND1 CPEB3 IKZF5 WIF1 TMEM126B PRDM1 ATP8B5P ALG13 UNC5CL CLEC2A CYP21A2
CLPX HECA CHMP5 TSPAN8 RTN1 KIF21A LSM14A INSYN2A ZNF418 CDC42SE2 MTHFD2L AP3S1 FBXW7 TSNAX SSPN ANGPTL5 WTAP ZBTB43 RUNDC3B MTATP6P26 LDLRAD3 CLDN23 SLC22A3 SHLD2P1 GHITM
IQANK1 SS18L1 N4BP2L1 HSF2 SLC49A4 CPEB2 ARHGAP12 NPM1P41 RFFL CHPT1 RAB2B P2RY1 CNTNAP3B C1orf210 RWDD3 YPEL2 BLOC1S2 ZNF548 HMGN3 MBTD1 MTND5P26 PPIL3 CLIP4 RP11-511I11.1 ENDOU
CFAP68 TM2D3 NADK2 PER2 RALYL AK7 UVSSA MPIG6B CCNI2 LENG9 LMBRD1 FDX1 C2orf69 KDM2B RAB28 PPP1R14C SNIP1 SRP9 HOXA7 TMEM144 MOB1B GTF2IP1 ISOC1 MYO6 P2RY14
TMEM168 NDFIP2 RPS4XP22 NMNAT3 GCA RPL12P38 C1orf52 PLEKHF2 YTHDF1 BORCS7 CTD-2104P17.1 PHF10 SLC15A1 ANKRD42 L3MBTL4 BMP7 GABPB2 NAB1 TAPT1 IMPACT ARLN BCAP29 TNFRSF19 OBI1 CBR4
TUFT1 EGLN1 WDSUB1 RMI1 MBNL2 NMU AC002310.17 PRSS16 SLITRK2 USP32P1 LAPTM4A LNPK TOB2 CUL4A KLF5 PPP2R5E BPIFC RWDD4 RPL36AP43 CAPZA3 SLC28A3 PTGDR NHSL1 GNAI1 ARPIN

Transcription factor: HOXA3 (homeobox A3)
